Organism: Homo sapiens
Source: MSigDB 2026.2.Hs, Human Phenotype Ontology

Members (17):
- COL1A1 (collagen type I alpha 1 chain)
- SLC2A10 (solute carrier family 2 member 10)
- XYLT1 (xylosyltransferase 1)
- IARS1 (isoleucyl-tRNA synthetase 1)
- AEBP1 (AE binding protein 1)
- COL5A1 (collagen type V alpha 1 chain)
- MED16 (mediator complex subunit 16)
- INPPL1 (inositol polyphosphate phosphatase like 1)
- MICU1 (mitochondrial calcium uptake 1)
- SON (SON DNA and RNA binding protein)
- ADAMTSL2 (ADAMTS like 2)
- MGP (matrix Gla protein)
- COL1A2 (collagen type I alpha 2 chain)
- COL5A2 (collagen type V alpha 2 chain)
- ADAMTS2 (ADAM metallopeptidase with thrombospondin type 1 motif 2)
- RNU5B-1 (RNA, U5B small nuclear 1)
- B3GALT6 (beta-1,3-galactosyltransferase 6)

Gene set: HP_SOFT_DOUGHY_SKIN
Soft, doughy skin. A skin texture that is unusually soft (and may feel silky), and has a malleable consistency resembling that of dough. []
Exact source: HP:0001027
